Organism: Homo sapiens
Source: DSigDB
Evidence: text mining of abstracts

Genes named with it (8):
- SUMF2 (sulfatase modifying factor 2): PMID 23719086, 22958379, 24092659, 22677481, 21976769
- CAMP (cathelicidin antimicrobial peptide): PMID 23070161, 22491694, 24366742, 24366742, 21306448
- IL6 (interleukin 6): PMID 23771610, 23771610, 24659622, 24659622, 24685284, 21980070
- LNPEP (leucyl and cystinyl aminopeptidase): PMID 20547804, 23785522, 22047703, 21709105, 21859940, 24663016
- KSR1 (kinase suppressor of ras 1): PMID 24867964, 24777900, 22736040, 20185277, 24390863, 22078909
- SLC9A6 (solute carrier family 9 member A6): PMID 23684388, 21690622, 22018937, 23357293, 23149592, 22644033
- ALB (albumin): PMID 24051895, 21388792, 20006469, 21142293, 21142293
- PPIP5K1 (diphosphoinositol pentakisphosphate kinase 1): PMID 24217694, 23188792, 24738238, 23664580, 21976769, 22615331

Compound: DAPTOMYCIN
